positive regulation of hepatocyte differentiation (GO:0070368)
Mus musculus, miEAA, GO Annotations indirect mature

microRNAs (3):
- mmu-miR-106b-5p
- mmu-miR-17-5p
- mmu-miR-20a-5p
